Organism: Mus musculus
Source: miEAA, miRTarBase mature

microRNAs (12):
mmu-miR-106a-5p mmu-miR-106b-5p mmu-miR-17-5p mmu-miR-20a-5p mmu-miR-20b-5p mmu-miR-3112-5p mmu-miR-340-5p mmu-miR-376b-3p mmu-miR-467c-5p mmu-miR-467d-5p mmu-miR-5108 mmu-miR-93-5p

microRNA set: Morf4l1
